Organism: Homo sapiens
Source: Gene Ontology annotations
Aspect: biological process
Evidence codes: IDA direct assay; IEA electronic annotation; ISS sequence or structural similarity

Genes annotated directly (3):
- SLC15A2 (solute carrier family 15 member 2): involved in, ISS
- SLC15A3 (solute carrier family 15 member 3): involved in, ISS; IEA
- SLC15A4 (solute carrier family 15 member 4): involved in, IDA PMID:25238095; IDA PMID:29224352; IEA

GO term: peptidoglycan transport
The directed movement of peptidoglycans, a class of glycoconjugates found in bacterial cell walls, into, out of or within a cell, or between cells, by means of some agent such as a transporter or pore.
Identifier: GO:0015835
Synonyms: murein transport
Parent terms: is a nitrogen compound transport; is a carbohydrate derivative transport
